Organism: Mus musculus
Source: Alliance of Genome Resources curated wild-type expression
Aspect: anatomical structure

Genes expressed here (378):
- 1700009N14Rik: (TS23, RNA in situ) PMID:21267068
- 1810009A15Rik: (TS23, RNA in situ) PMID:21267068
- 2900092D14Rik (RIKEN cDNA 2900092D14 gene): (TS23, RNA in situ) PMID:21267068
- 4931406H21Rik: (TS23, RNA in situ) PMID:21267068
- A2m: (TS23, RNA in situ) PMID:21267068
- Abcd2: (TS23, RNA in situ) PMID:21267068
- Abce1: (TS23, RNA in situ) PMID:21267068
- Abhd4: (TS23, RNA in situ) PMID:21267068
- Acadl: (TS23, RNA in situ) PMID:21267068
- Acot1: (TS23, RNA in situ) PMID:21267068
- Acp1: (TS23, RNA in situ) PMID:21267068
- Add3 (adducin 3): (TS23, RNA in situ) PMID:21267068
- Adhfe1: (TS23, RNA in situ) PMID:21267068
- Aif1l: (TS23, RNA in situ) PMID:21267068
- Ak2: (TS23, RNA in situ) PMID:21267068
- Ak3: (TS23, RNA in situ) PMID:21267068
- Akna: (TS23, RNA in situ) PMID:21267068
- Aldh1l1: (TS23, RNA in situ) PMID:21267068
- Aldh6a1: (TS23, RNA in situ) PMID:21267068
- Anln (anillin, actin binding protein): (TS23, RNA in situ) PMID:21267068
- Ano1: (TS26, RNA in situ) PMID:19059364; (TS23, RNA in situ) PMID:21267068
- Arhgap11a: (TS23, RNA in situ) PMID:21267068
- Arl11: (TS23, RNA in situ) PMID:21267068
- Arl14ep: (TS23, RNA in situ) PMID:21267068
- Arl6ip6: (TS23, RNA in situ) PMID:21267068
- Arpc5l: (TS23, RNA in situ) PMID:21267068
- Arx: (TS23, RNA in situ) PMID:21267068
- Asf1a: (TS23, RNA in situ) PMID:21267068
- Asf1b: (TS23, RNA in situ) PMID:21267068
- Atf5: (TS23, RNA in situ) PMID:21267068
- Atl3: (TS23, RNA in situ) PMID:21267068
- Aunip: (TS23, RNA in situ) PMID:21267068
- Aurka: (TS23, RNA in situ) PMID:21267068
- Bbx: (TS23, RNA in situ) PMID:21267068
- Bccip: (TS23, RNA in situ) PMID:21267068
- Boc (BOC cell adhesion associated, oncogene regulated): (TS23, RNA in situ) PMID:21267068
- Bora: (TS23, RNA in situ) PMID:21267068
- Brca1 (breast cancer 1, early onset): (TS23, RNA in situ) PMID:21267068
- Brca2: (TS23, RNA in situ) PMID:21267068
- Brip1: (TS23, RNA in situ) PMID:21267068
- Btf3 (basic transcription factor 3): (TS23, RNA in situ) PMID:21267068
- Bub1b: (TS23, RNA in situ) PMID:21267068
- Ca8: (TS23, RNA in situ) PMID:21267068
- Camk2a: (TS23, RNA in situ) PMID:21267068
- Cand2: (TS23, RNA in situ) PMID:21267068
- Casp8ap2: (TS23, RNA in situ) PMID:21267068
- Cbfa2t2: (TS23, RNA in situ) PMID:21267068
- Cbx1: (TS23, RNA in situ) PMID:21267068
- Cchcr1: (TS23, RNA in situ) PMID:21267068
- Ccnb2: (TS23, RNA in situ) PMID:21267068
- Ccnd1: (TS23, RNA in situ) PMID:21267068
- Ccnf: (TS23, RNA in situ) PMID:21267068
- Cd164 (CD164 antigen): (TS23, RNA in situ) PMID:21267068
- Cd9: (TS23, RNA in situ) PMID:21267068
- Cdc20: (TS23, RNA in situ) PMID:21267068
- Cdc42ep4: (TS23, RNA in situ) PMID:21267068
- Cdca3: (TS23, RNA in situ) PMID:21267068
- Cdca7l: (TS23, RNA in situ) PMID:21267068
- Cdhr1: (TS23, RNA in situ) PMID:21267068
- Cdk4: (TS23, RNA in situ) PMID:21267068
- Cdkn2c (cyclin dependent kinase inhibitor 2C): (TS23, RNA in situ) PMID:21267068
- Cdt1: (TS23, RNA in situ) PMID:21267068
- Cenph: (TS23, RNA in situ) PMID:21267068
- Cflar (CASP8 and FADD-like apoptosis regulator): (TS23, RNA in situ) PMID:21267068
- Chaf1b: (TS23, RNA in situ) PMID:21267068
- Ckap2: (TS23, RNA in situ) PMID:21267068
- Ckap2l: (TS23, RNA in situ) PMID:21267068
- Ckap5: (TS23, RNA in situ) PMID:21267068
- Ckb: (TS23, RNA in situ) PMID:21267068
- Ckm (creatine kinase, muscle): (TS23, RNA in situ) PMID:21267068
- Clspn: (TS23, RNA in situ) PMID:21267068
- Cnot9: (TS23, RNA in situ) PMID:21267068
- Col2a1: (TS23, RNA in situ) PMID:21267068
- Copb2: (TS23, RNA in situ) PMID:21267068
- Cpt1a: (TS23, RNA in situ) PMID:21267068
- Crebzf: (TS23, RNA in situ) PMID:21267068
- Crocc: (TS23, RNA in situ) PMID:21267068
- Cst3: (TS23, RNA in situ) PMID:21267068
- Ctbp2: (TS23, RNA in situ) PMID:21267068
- Dab1: (TS23, RNA in situ) PMID:21267068
- Dazap2: (TS23, RNA in situ) PMID:21267068
- Ddah1: (TS23, RNA in situ) PMID:21267068
- Dgkb: (TS23, RNA in situ) PMID:21267068
- Dhcr24: (TS23, RNA in situ) PMID:21267068
- Diaph3: (TS23, RNA in situ) PMID:21267068
- Dipk1c: (TS23, RNA in situ) PMID:21267068
- Drg1: (TS23, RNA in situ) PMID:21267068
- Dsn1: (TS23, RNA in situ) PMID:21267068
- Dtymk: (TS23, RNA in situ) PMID:21267068
- Dync2h1: (TS23, RNA in situ) PMID:21267068
- E2f7: (TS23, RNA in situ) PMID:21267068
- Echs1: (TS23, RNA in situ) PMID:21267068
- Ect2: (TS23, RNA in situ) PMID:21267068
- Eddm3b: (TS23, RNA in situ) PMID:21267068
- Ednrb: (TS23, RNA in situ) PMID:21267068
- Efnb1: (TS23, RNA in situ) PMID:21267068
- Eif1b: (TS23, RNA in situ) PMID:21267068
- Eif2s1: (TS23, RNA in situ) PMID:21267068
- Enkd1: (TS23, RNA in situ) PMID:21267068
- Eny2: (TS23, RNA in situ) PMID:21267068
- Etfa: (TS23, RNA in situ) PMID:21267068
- Etv5 (ets variant 5): (TS23, RNA in situ) PMID:21267068
- Ezr: (TS23, RNA in situ) PMID:21267068
- Fabp7: (TS23, RNA in situ) PMID:21267068; (TS21, RNA in situ) PMID:7956838
- Fam110d: (TS23, RNA in situ) PMID:21267068
- Fam111a: (TS23, RNA in situ) PMID:21267068
- Fam171b: (TS23, RNA in situ) PMID:21267068
- Fam199x (family with sequence similarity 199, X-linked): (TS23, RNA in situ) PMID:21267068
- Fancl: (TS23, RNA in situ) PMID:21267068
- Fermt2: (TS23, RNA in situ) PMID:21267068
- Fgf15: (TS23, RNA in situ) PMID:21267068
- Fignl1: (TS23, RNA in situ) PMID:21267068
- Fiz1 (Flt3 interacting zinc finger protein 1): (TS23, RNA in situ) PMID:21267068
- Flnb: (TS23, RNA in situ) PMID:21267068
- Foxj1: (TS26, RNA in situ) PMID:21697387
- Gad1: (TS26, immunohistochemistry) PMID:11731457
- Garem1: (TS23, RNA in situ) PMID:21267068
- Gatd3a: (TS23, RNA in situ) PMID:21267068
- Gcsh: (TS23, RNA in situ) PMID:21267068
- Gem: (TS23, RNA in situ) PMID:21267068
- Gins4: (TS23, RNA in situ) PMID:21267068
- Gjc1: (TS23, RNA in situ) PMID:21267068
- Gli1: (TS23, RNA in situ) PMID:11748155
- Gli2: (TS23, RNA in situ) PMID:11748155
- Gli3: (TS23, RNA in situ) PMID:11748155; (TS23, RNA in situ) PMID:21267068
- Gm5648 (predicted pseudogene 5648): (TS23, RNA in situ) PMID:21267068
- Gmnn: (TS23, RNA in situ) PMID:21267068
- Gnai2: (TS23, RNA in situ) PMID:21267068
- Gnl3: (TS23, RNA in situ) PMID:21267068
- Gpc1: (TS23, RNA in situ) PMID:21267068
- Gpc4: (TS23, RNA in situ) PMID:21267068
- Gpm6b (glycoprotein m6b): (TS23, RNA in situ) PMID:21267068
- Gpt2: (TS23, RNA in situ) PMID:21267068
- Gsta4: (TS23, RNA in situ) PMID:21267068
- Gstm5: (TS23, RNA in situ) PMID:21267068
- Gtf3c2 (general transcription factor IIIC, polypeptide 2, beta): (TS23, RNA in situ) PMID:21267068
- H1f3: (TS23, RNA in situ) PMID:21267068
- H1f5: (TS23, RNA in situ) PMID:21267068
- H1f6: (TS23, RNA in situ) PMID:21267068
- Hacl1: (TS23, RNA in situ) PMID:21267068
- Hadh: (TS23, RNA in situ) PMID:21267068
- Haus1: (TS23, RNA in situ) PMID:21267068
- Haus3: (TS23, RNA in situ) PMID:21267068
- Heg1: (TS23, RNA in situ) PMID:21267068
- Hes1: (TS23, RNA in situ) PMID:21267068
- Hes5: (TS23, RNA in situ) PMID:21267068
- Hes6: (TS23, RNA in situ) PMID:21267068
- Hmga1: (TS23, RNA in situ) PMID:21267068
- Hmga1b: (TS23, RNA in situ) PMID:21267068
- Hmga2: (TS23, RNA in situ) PMID:21267068
- Hmgb2 (high mobility group box 2): (TS23, RNA in situ) PMID:21267068
- Hs3st3a1: (TS23, RNA in situ) PMID:21267068
- Hsd3b4: (TS23, RNA in situ) PMID:21267068
- Hsd3b8: (TS23, RNA in situ) PMID:21267068
- Hsd3b9: (TS23, RNA in situ) PMID:21267068
- Hspa4l (heat shock protein 4 like): (TS23, RNA in situ) PMID:21267068
- Hus1: (TS23, RNA in situ) PMID:21267068
- Iars1: (TS23, RNA in situ) PMID:21267068
- Idi1: (TS23, RNA in situ) PMID:21267068
- Ier5l: (TS23, RNA in situ) PMID:21267068
- Ifit2: (TS23, RNA in situ) PMID:21267068
- Ift80: (TS23, RNA in situ) PMID:21267068
- Ikzf5: (TS23, RNA in situ) PMID:21267068
- Il12rb2: (TS23, RNA in situ) PMID:21267068
- Il17rd: (TS23, RNA in situ) PMID:21267068
- Incenp: (TS23, RNA in situ) PMID:21267068
- Insig1 (insulin induced gene 1): (TS23, RNA in situ) PMID:21267068
- Insm1: (TS23, RNA in situ) PMID:21267068
- Iqcb1: (TS23, RNA in situ) PMID:21267068
- Iqgap2: (TS23, RNA in situ) PMID:21267068
- Itgav (integrin alpha V): (TS23, RNA in situ) PMID:21267068
- Ivns1abp: (TS23, RNA in situ) PMID:21267068
- Jam3: (TS23, RNA in situ) PMID:21267068
- Kcnip1: (TS23, RNA in situ) PMID:21267068
- Kif20a: (TS23, RNA in situ) PMID:21267068
- Kif23 (kinesin family member 23): (TS23, RNA in situ) PMID:21267068
- Kifc1: (TS23, RNA in situ) PMID:21267068
- Kitl: (TS23, RNA in situ) PMID:1714375
- Kntc1: (TS23, RNA in situ) PMID:21267068
- Lactb2: (TS23, RNA in situ) PMID:21267068
- Lap3: (TS23, RNA in situ) PMID:21267068
- Lig1: (TS23, RNA in situ) PMID:21267068
- Litaf: (TS23, RNA in situ) PMID:21267068
- Lmcd1: (TS23, RNA in situ) PMID:21267068
- Lmnb1: (TS23, RNA in situ) PMID:21267068
- Mcm3: (TS23, RNA in situ) PMID:21267068
- Mcm9: (TS23, RNA in situ) PMID:21267068
- Mcu: (TS23, RNA in situ) PMID:21267068
- Mesd: (TS23, RNA in situ) PMID:21267068
- Metrn: (TS23, RNA in situ) PMID:21267068
- Mfng: (TS23, RNA in situ) PMID:21267068
- Mid1: (TS23, RNA in situ) PMID:21267068
- Mir291a: (TS23, RNA in situ) PMID:21267068
- Mir291b: (TS23, RNA in situ) PMID:21267068
- Mis18bp1: (TS23, RNA in situ) PMID:21267068
- Mmd2: (TS23, RNA in situ) PMID:21267068
- Mrpl13: (TS23, RNA in situ) PMID:21267068
- Mrpl28: (TS23, RNA in situ) PMID:21267068
- Mrps27: (TS23, RNA in situ) PMID:21267068
- Msmo1: (TS23, RNA in situ) PMID:21267068
- Mt3: (TS23, RNA in situ) PMID:21267068
- Mtap: (TS23, RNA in situ) PMID:21267068
- Mtbp: (TS23, RNA in situ) PMID:21267068
- Mthfd1: (TS23, RNA in situ) PMID:21267068
- Mthfd1l: (TS23, RNA in situ) PMID:21267068
- Mtmr10: (TS23, RNA in situ) PMID:21267068
- Myb: (TS23, RNA in situ) PMID:21267068
- Mybl2: (TS23, RNA in situ) PMID:21267068
- Nbl1: (TS23, RNA in situ) PMID:21267068
- Ncapg2: (TS23, RNA in situ) PMID:21267068
- Ncaph: (TS23, RNA in situ) PMID:21267068
- Nckap5: (TS23, RNA in situ) PMID:21267068
- Nectin3: (TS23, RNA in situ) PMID:21267068
- Nedd1: (TS23, RNA in situ) PMID:21267068
- Neo1: (TS22, immunohistochemistry) PMID:17604699
- Nes: (TS23, RNA in situ) PMID:21267068; (TS22, immunohistochemistry) PMID:17604699
- Neurod4: (TS23, RNA in situ) PMID:21267068
- Neurog2: (TS23, RNA in situ) PMID:21267068
- Neurog3: (TS23, RNA in situ) PMID:21267068
- Nfkb1: (TS23, RNA in situ) PMID:21267068
- Nipsnap2: (TS23, RNA in situ) PMID:21267068
- Nop2: (TS23, RNA in situ) PMID:21267068
- Nr2e1: (TS23, RNA in situ) PMID:21267068
- Nrg1: (TS23, RNA in situ) PMID:21267068
- Nrm: (TS23, RNA in situ) PMID:21267068
- Ntn4: (TS23, RNA in situ) PMID:21267068
- Nup37: (TS23, RNA in situ) PMID:21267068
- Nwd1: (TS23, RNA in situ) PMID:21267068
- Nxt1: (TS23, RNA in situ) PMID:21267068
- Orc6: (TS23, RNA in situ) PMID:21267068
- Otx2: (TS23, RNA in situ) PMID:21267068
- P4ha3: (TS23, RNA in situ) PMID:21267068
- Paics (phosphoribosylaminoimidazole carboxylase, phosphoribosylaminoribosylaminoimidazole, succinocarboxamide synthetase): (TS23, RNA in situ) PMID:21267068
- Pask: (TS23, RNA in situ) PMID:21267068
- Pax6: (TS23, RNA in situ) PMID:21267068
- Pbk: (TS23, RNA in situ) PMID:21267068
- Pcca: (TS23, RNA in situ) PMID:21267068
- Pclaf: (TS23, RNA in situ) PMID:21267068
- Pcna: (TS22, immunohistochemistry) PMID:17604699
- Pdcd7: (TS23, RNA in situ) PMID:21267068
- Pdia4: (TS23, RNA in situ) PMID:21267068
- Pdk1: (TS23, RNA in situ) PMID:21267068
- Pdlim4: (TS23, RNA in situ) PMID:21267068
- Pdpn: (TS23, RNA in situ) PMID:21267068
- Pds5a: (TS23, RNA in situ) PMID:21267068
- Pdxk (pyridoxal (pyridoxine, vitamin B6) kinase): (TS23, RNA in situ) PMID:21267068
- Pea15a: (TS23, RNA in situ) PMID:21267068
- Per2: (TS23, RNA in situ) PMID:21267068
- Pgam2 (phosphoglycerate mutase 2): (TS23, RNA in situ) PMID:21267068
- Phf19: (TS23, RNA in situ) PMID:21267068
- Phf5a: (TS23, RNA in situ) PMID:21267068
- Pias3: (TS23, RNA in situ) PMID:21267068
- Pik3r1: (TS23, RNA in situ) PMID:21267068
- Pim1: (TS25, RNA in situ) PMID:10713710
- Pkmyt1: (TS23, RNA in situ) PMID:21267068
- Pla2g5: (TS23, RNA in situ) PMID:21267068
- Plpp3: (TS23, RNA in situ) PMID:21267068
- Pnrc2: (TS23, RNA in situ) PMID:21267068
- Pola2: (TS23, RNA in situ) PMID:21267068
- Polr2h (polymerase (RNA) II (DNA directed) polypeptide H): (TS23, RNA in situ) PMID:21267068
- Pou3f3: (TS23, RNA in situ) PMID:21267068
- Ppp1r1a: (TS23, RNA in situ) PMID:21267068
- Ppp4c: (TS23, RNA in situ) PMID:21267068
- Prc1: (TS26, RNA in situ) PMID:10727870
- Prex1: (TS23, RNA in situ) PMID:21267068
- Prim2: (TS23, RNA in situ) PMID:21267068
- Prkd2: (TS23, RNA in situ) PMID:21267068
- Psat1: (TS23, RNA in situ) PMID:21267068
- Psma1: (TS23, RNA in situ) PMID:21267068
- Psma3: (TS23, RNA in situ) PMID:21267068
- Psmc3ip: (TS23, RNA in situ) PMID:21267068
- Psmg1: (TS23, RNA in situ) PMID:21267068
- Psph: (TS23, RNA in situ) PMID:21267068
- Psrc1: (TS23, RNA in situ) PMID:21267068
- Ptgfrn (prostaglandin F2 receptor negative regulator): (TS23, RNA in situ) PMID:21267068
- Pttg1: (TS26, RNA in situ) PMID:10727870
- Qki: (TS23, RNA in situ) PMID:21267068
- Racgap1: (TS23, RNA in situ) PMID:21267068
- Rad51: (TS23, RNA in situ) PMID:21267068
- Rad51ap1: (TS23, RNA in situ) PMID:21267068
- Rad54l: (TS23, RNA in situ) PMID:21267068
- Rasa3: (TS23, RNA in situ) PMID:21267068
- Rbbp7 (retinoblastoma binding protein 7, chromatin remodeling factor): (TS23, RNA in situ) PMID:21267068
- Rcc2: (TS23, RNA in situ) PMID:21267068
- Rdm1: (TS23, RNA in situ) PMID:21267068
- Recql4: (TS23, RNA in situ) PMID:21267068
- Rfx2: (TS23, RNA in situ) PMID:21267068
- Rgcc: (TS23, RNA in situ) PMID:21267068
- Rgma: (TS23, RNA in situ) PMID:21267068
- Rgs20 (regulator of G-protein signaling 20): (TS23, RNA in situ) PMID:21267068
- Rhno1: (TS23, RNA in situ) PMID:21267068
- Riox2 (ribosomal oxygenase 2): (TS23, RNA in situ) PMID:21267068
- Rlbp1 (retinaldehyde binding protein 1): (TS23, RNA in situ) PMID:21267068
- Rpa2: (TS23, RNA in situ) PMID:21267068
- Rrm1: (TS23, RNA in situ) PMID:21267068
- S100a16: (TS23, RNA in situ) PMID:21267068
- Sall1: (TS23, RNA in situ) PMID:21267068
- Scd3: (TS23, RNA in situ) PMID:21267068
- Sdf2l1: (TS23, RNA in situ) PMID:21267068
- Sdk2: (TS23, RNA in situ) PMID:21267068
- Sem1 (SEM1, 26S proteasome complex subunit): (TS23, RNA in situ) PMID:21267068
- Sf3b5: (TS23, RNA in situ) PMID:21267068
- Sfr1: (TS23, RNA in situ) PMID:21267068
- Sgo2a: (TS23, RNA in situ) PMID:21267068
- Shc3: (TS23, RNA in situ) PMID:21267068
- Shcbp1: (TS23, RNA in situ) PMID:21267068
- Slc16a1: (TS23, RNA in situ) PMID:21267068
- Slc1a2: (TS26, RNA in situ) PMID:8601800
- Slc1a3: (TS22, immunohistochemistry) PMID:17604699; (TS26, RNA in situ) PMID:8601800; 1 more
- Slc27a1: (TS23, RNA in situ) PMID:21267068
- Slc35a4: (TS23, RNA in situ) PMID:21267068
- Slc35f1: (TS23, RNA in situ) PMID:21267068
- Slc35g2: (TS23, RNA in situ) PMID:21267068
- Slc39a1: (TS23, RNA in situ) PMID:21267068
- Slc6a11: (TS23, RNA in situ) PMID:21267068
- Slc7a4: (TS23, RNA in situ) PMID:21267068
- Slco1a1: (TS23, RNA in situ) PMID:21267068
- Slco1c1: (TS23, RNA in situ) PMID:21267068
- Smc2: (TS23, RNA in situ) PMID:21267068
- Smc4: (TS23, RNA in situ) PMID:21267068
- Snw1: (TS23, RNA in situ) PMID:21267068
- Snx5: (TS23, RNA in situ) PMID:21267068
- Sorcs1: (TS23, RNA in situ) PMID:21267068
- Sox1: (TS23, RNA in situ) PMID:21267068
- Sox2: (TS23, RNA in situ) PMID:21267068
- Sox3: (TS23, RNA in situ) PMID:21267068
- Sox8: (TS23, RNA in situ) PMID:21267068
- Sox9: (TS23, RNA in situ) PMID:21267068
- Spata13: (TS23, RNA in situ) PMID:21267068
- Spc25: (TS23, RNA in situ) PMID:21267068
- Spdl1: (TS23, RNA in situ) PMID:21267068
- Spice1 (spindle and centriole associated protein 1): (TS23, RNA in situ) PMID:21267068
- Srsf6: (TS23, RNA in situ) PMID:21267068
- St6galnac5: (TS23, RNA in situ) PMID:21267068
- Stag2 (STAG2 cohesin complex component): (TS23, RNA in situ) PMID:21267068
- Stat5a: (TS23, RNA in situ) PMID:21267068
- Stox2: (TS23, RNA in situ) PMID:21267068
- Strap: (TS23, RNA in situ) PMID:21267068
- Stxbp2: (TS23, RNA in situ) PMID:21267068
- Suclg2: (TS23, RNA in situ) PMID:21267068
- Supt16: (TS23, RNA in situ) PMID:21267068
- Tacc3: (TS23, RNA in situ) PMID:21267068
- Tagln2: (TS23, RNA in situ) PMID:21267068
- Tanc1: (TS23, RNA in situ) PMID:21267068
- Tars1 (threonyl-tRNA synthetase 1): (TS23, RNA in situ) PMID:21267068
- Tcf7l2: (TS23, RNA in situ) PMID:21267068
- Tesk2: (TS23, RNA in situ) PMID:21267068
- Tfam: (TS23, RNA in situ) PMID:21267068
- Tgif2 (TGFB-induced factor homeobox 2): (TS23, RNA in situ) PMID:21267068
- Ticrr (TOPBP1-interacting checkpoint and replication regulator): (TS23, RNA in situ) PMID:21267068
- Timm9: (TS23, RNA in situ) PMID:21267068
- Tinf2: (TS23, RNA in situ) PMID:21267068
- Tipin: (TS23, RNA in situ) PMID:21267068
- Tmem64: (TS23, RNA in situ) PMID:21267068
- Tnc (tenascin C): (TS23, RNA in situ) PMID:21267068
- Tnfaip8: (TS23, RNA in situ) PMID:21267068
- Tonsl: (TS23, RNA in situ) PMID:21267068
- Trim24: (TS23, RNA in situ) PMID:21267068
- Trip13: (TS23, RNA in situ) PMID:21267068
- Trmt2b: (TS23, RNA in situ) PMID:21267068
- Trps1 (transcriptional repressor GATA binding 1): (TS23, RNA in situ) PMID:21267068
- Ttf2: (TS23, RNA in situ) PMID:21267068
- Tubgcp4: (TS23, RNA in situ) PMID:21267068
- Ube2t: (TS23, RNA in situ) PMID:21267068
- Ubl4a (ubiquitin-like 4A): (TS23, RNA in situ) PMID:21267068
- Ubr5: (TS23, RNA in situ) PMID:21267068
- Uchl5: (TS23, RNA in situ) PMID:21267068
- Uhrf1: (TS23, RNA in situ) PMID:21267068
- Unc5d: (TS23, RNA in situ) PMID:21267068
- Vat1l: (TS23, RNA in situ) PMID:21267068
- Vit: (TS23, RNA in situ) PMID:21267068
- Vldlr: (TS23, RNA in situ) PMID:21267068
- Wdhd1 (WD repeat and HMG-box DNA binding protein 1): (TS23, RNA in situ) PMID:21267068
- Wee1: (TS23, RNA in situ) PMID:21267068
- Wwtr1: (TS23, RNA in situ) PMID:21267068
- Xrcc6: (TS23, RNA in situ) PMID:21267068
- Zfp516: (TS23, RNA in situ) PMID:21267068
- Zgrf1: (TS23, RNA in situ) PMID:21267068

Structure: olfactory cortex ventricular layer
Identifier: EMAPA:17782
Parent terms: is a telencephalon ventricular layer; part of olfactory cortex
